Disease: Corpus callosum agenesis-abnormal genitalia syndrome
Species: Homo sapiens
Database: Orphanet rare diseases and associated genes
Description: Corpus callosum agenesis-abnormal genitalia syndrome is a rare, genetic developmental defect during embryogenesis syndrome characterized by agenesis of the corpus callosum, mild to severe neurological manifestations (intellectual disability, developmental delay, epilepsy, dystonia), and urogenital anomalies (hypospadias, cryptorchidism, renal dysplasia, ambiguous genitalia). Additionally, skeletal anomalies (limb contractures, scoliosis), dysmorphic facial features (prominent supraorbital ridges, synophris, large eyes) and optic atrophy have been observed.
Identifier: ORPHA:2508
Parent terms: is a ARX-related encephalopathy-brain malformation spectrum

Associated genes (1):
- ARX (aristaless related homeobox): disease-causing germline mutation(s), PMID:14722918
